microRNA set: response to corticosteroid
Species: Homo sapiens
Database: miEAA, miRPathDB GO Biological process mature

microRNAs (44):
- hsa-miR-101-3p
- hsa-miR-124-3p
- hsa-miR-125a-5p
- hsa-miR-125b-5p
- hsa-miR-126-3p
- hsa-miR-133a-3p
- hsa-miR-133a-5p
- hsa-miR-133b
- hsa-miR-135a-5p
- hsa-miR-138-5p
- hsa-miR-143-3p
- hsa-miR-144-3p
- hsa-miR-146a-5p
- hsa-miR-148a-3p
- hsa-miR-153-3p
- hsa-miR-155-5p
- hsa-miR-16-1-3p
- hsa-miR-181a-5p
- hsa-miR-18a-5p
- hsa-miR-200b-3p
- hsa-miR-200c-3p
- hsa-miR-205-5p
- hsa-miR-221-3p
- hsa-miR-223-3p
- hsa-miR-26a-5p
- hsa-miR-29a-3p
- hsa-miR-29b-3p
- hsa-miR-29c-3p
- hsa-miR-34a-5p
- hsa-miR-3617-5p
- hsa-miR-365a-3p
- hsa-miR-422a
- hsa-miR-4256
- hsa-miR-429
- hsa-miR-451a
- hsa-miR-452-5p
- hsa-miR-4720-3p
- hsa-miR-494-3p
- hsa-miR-574-3p
- hsa-miR-641
- hsa-miR-708-5p
- hsa-miR-9-5p
- hsa-miR-95-3p
- hsa-miR-96-5p
